Set: PMC8668154-NIHMS1759313-supplement-4.xlsx-FASTED H3K9bhb Only ISC-TA up-Unnamed 1
Species: Homo sapiens
Database: Enrichr library Rummagene signatures
Study: PMC8668154
Set type: gene sets mined from supplementary tables of open-access papers
Resource: https://rummagene.com/

Labelled up (54):
- TSLIG3C (tRNA splicing ligase complex subunit 3C)
- SULT1A1 (sulfotransferase family 1A member 1)
- FABP1 (fatty acid binding protein 1)
- KLF11 (KLF transcription factor 11)
- LIPE (lipase E, hormone sensitive type)
- ADPRHL1 (ADP-ribosylhydrolase like 1)
- RNASE4 (ribonuclease A family member 4)
- HMGCS2 (3-hydroxy-3-methylglutaryl-CoA synthase 2)
- ANGPTL4 (angiopoietin like 4)
- RBP1 (retinol binding protein 1)
- ACOT1 (acyl-CoA thioesterase 1)
- EHHADH (enoyl-CoA hydratase and 3-hydroxyacyl CoA dehydrogenase)
- ACAA2 (acetyl-CoA acyltransferase 2)
- ACOT4 (acyl-CoA thioesterase 4)
- SLC22A1 (solute carrier family 22 member 1)
- FUT1 (fucosyltransferase 1 (H blood group))
- ACOT2 (acyl-CoA thioesterase 2)
- UCP2 (uncoupling protein 2)
- DDHD2 (DDHD domain containing 2)
- PDK4 (pyruvate dehydrogenase kinase 4)
- HPGD (15-hydroxyprostaglandin dehydrogenase)
- SLC25A20 (solute carrier family 25 member 20)
- ARL4A (ARF like GTPase 4A)
- HYI (hydroxypyruvate isomerase (putative))
- PLLP (plasmolipin)
- PEX11A (peroxisomal biogenesis factor 11 alpha)
- HSDL2 (hydroxysteroid dehydrogenase like 2)
- TTC36 (tetratricopeptide repeat domain 36)
- HADHA (hydroxyacyl-CoA dehydrogenase trifunctional multienzyme complex subunit alpha)
- ECI2 (enoyl-CoA delta isomerase 2)
- TM4SF4 (transmembrane 4 L six family member 4)
- MT2A (metallothionein 2A)
- PDK2 (pyruvate dehydrogenase kinase 2)
- SULT1A3 (sulfotransferase family 1A member 3)
- AKR1B10 (aldo-keto reductase family 1 member B10)
- HADHB (hydroxyacyl-CoA dehydrogenase trifunctional multienzyme complex subunit beta)
- PAQR7 (progestin and adipoQ receptor family member 7)
- IL20RB (interleukin 20 receptor subunit beta)
- PCSK4 (proprotein convertase subtilisin/kexin type 4)
- SULT1A2 (sulfotransferase family 1A member 2)
- ITGA7 (integrin subunit alpha 7)
- MT1X (metallothionein 1X)
- CIRBP (cold inducible RNA binding protein)
- CYP27A1 (cytochrome P450 family 27 subfamily A member 1)
- RETSAT (retinol saturase)
- CYP4B1 (cytochrome P450 family 4 subfamily B member 1)
- ACACB (acetyl-CoA carboxylase beta)
- SULT1A4 (sulfotransferase family 1A member 4)
- NDRG1 (N-myc downstream regulated 1)
- AKR1B15 (aldo-keto reductase family 1 member B15)
- PLIN2 (perilipin 2)
- CMBL (carboxymethylenebutenolidase homolog)
- FBP1 (fructose-bisphosphatase 1)
- ACADL (acyl-CoA dehydrogenase long chain)
